Organism: Homo sapiens
Source: MSigDB 2026.2.Hs, Human Phenotype Ontology

Members (73):
CFAP74, NEK10, DRC2, DNAAF1, ODAD1, FDXR, DNAH11, MCIDAS, DRC1, RPGR, DNAI1, RSPH9, SCNN1G, FLT3LG, CCNO, DNAAF19, DNAAF2, SERPINA1, FOXJ1, TTC12, CRLF1, FCGR3A, NKX2-1, RSPH3, DNAH5,
AGR2, ODAD3, PRIM1, LRRC56, SCNN1B, CFAP300, HLA-DQA1, SPAG1, DNAH9, ODAD2, CFAP298, DNAAF3, BRWD1, ODAD4, ZMYND10, RSPH1, HYDIN, RSPH4A, DAW1, CCDC40, CFAP221, HLA-DQB1, IKZF2, DNAL1, NME8,
SCNN1A, DNAAF4, DRC4, STK36, BTK, DNAAF5, CLXN, DNAH1, DNAH7, DNAAF11, OFD1, NOS1, CCDC39, SPEF2, LAMP2, ATP8B1, DNAI2, DNAJB13, NME5, DNAAF6, ITPR3, GAS2L2, CFTR

Set: HP_WHEEZING
Wheezing. A high-pitched whistling sound associated with labored breathing. [https://orcid.org/0000-0002-0736-9199, PMID:26229557]
Exact source: HP:0030828
